# spontaneous synaptic transmission

Organism: Sus scrofa
Source: Gene Ontology annotations
Aspect: biological process
Evidence codes: IEA electronic annotation

The low level of synaptic transmission that occurs via spontaneous neurotransmitter release into the synaptic cleft in the absence of a presynaptic action potential.

Genes annotated directly (1):
- CBLN2 (cerebellin 2 precursor): involved in, IEA

Identifier: GO:0098814
Synonyms: basal synaptic transmission
Parent terms: is a chemical synaptic transmission
